Organism: Danio rerio
Source: ZFIN single-gene phenotypes, by affected structure or process
Aspect: zebrafish anatomy

Genes whose perturbation gives this phenotype (4):
- coasy (Coenzyme A synthase): (decreased distribution) AB + MO1-coasy ZDB-PUB-161129-5
- ctnnb2 (catenin, beta 2): (absent) ctnnb2<p1/p1> ZDB-PUB-170306-1
- fgf8a (fibroblast growth factor 8a): (decreased amount) fgf8a<ti282a/+> ZDB-PUB-201229-42; (morphology) fgf8a<ti282a/ti282a> ZDB-PUB-081031-1; (absent) fgf8a<ti282a/ti282a> ZDB-PUB-201229-42
- rnf2 (ring finger protein 2): (decreased distribution) rnf2<ihb806/ihb806> (AB) ZDB-PUB-220921-1; (spatial pattern) rnf2<ihb806/ihb806> (AB) ZDB-PUB-220921-1

Phenotype: midbrain hindbrain boundary neural rod
Portion of neural rod that gives rise to the midbrain hindbrain boundary neural tube.
Identifier: ZFA:0007046
Synonyms: midbrain-hindbrain boundary neural rod
Parent terms: is a anatomical entity; is a anatomical line; part of neural rod
